# neuronal ceroid lipofuscinosis 5

Organism: Xenopus laevis
Source: Alliance of Genome Resources disease annotations
Evidence codes: IEA electronic annotation

A neuronal ceroid lipofuscinosis that is characterized by lipopigment patterns with mixed combinations of 'granular,' 'curvilinear,' and 'fingerprint' profiles, progressive dementia, seizures, and progressive visual failure and has material basis in homozygous or compound heterozygous mutation in the CLN5 gene on chromosome 13q22.

Associated genes (1):
- cln5.L (CLN5, intracellular trafficking protein L homeolog): implicated via orthology, IEA based on CLN5 (Hsa)

Identifier: DOID:0110728
Synonyms: CLN5; CLN5-RELATED DISORDER; neuronal ceroid lipofuscinosis 5, variable age at onset; neuronal ceroid lipofuscinosis 5 variable age of onset
Parent terms: is a autosomal recessive disease; is a neuronal ceroid lipofuscinosis
